NAD+ nucleosidase activity, cyclic ADP-ribose generating
Rattus norvegicus, Gene Ontology annotations

Catalysis of the reaction: NAD+ + H2O = ADP-D-ribose + nicotinamide + H+, in a two step reaction: first an ADP-ribosyl cyclase reaction to synthesise cyclic ADP-ribose, followed by a cyclic ADP-ribose hydrolase reaction to generate (linear) ADP-ribose.

Identifier: GO:0061809
Synonyms: ADP-ribosyl cyclase/cyclic ADP-ribose hydrolase
Parent terms: is a hydrolase activity, hydrolyzing N-glycosyl compounds
Aspect: molecular function
Evidence codes: EXP inferred from experiment; IBA biological aspect of ancestor; IDA direct assay; IEA electronic annotation; ISO sequence orthology; ISS sequence or structural similarity

Genes annotated directly (3):
- Bst1 (bone marrow stromal cell antigen 1): enables, IEA; ISS; IBA; ISO
- Cd38 (CD38 molecule): enables, IDA PMID:11733184; EXP PMID:11829748; IEA; IBA; 1 more
- Sarm1 (sterile alpha and TIR motif containing 1): enables, IEA; ISS; ISO

Genes annotated directly: enables, IEA (5):
- Il1r1 (interleukin 1 receptor type 1)
- Il1rap (interleukin 1 receptor accessory protein)
- Il1rapl1 (interleukin 1 receptor accessory protein-like 1)
- Il1rl1 (interleukin 1 receptor-like 1)
- Il1rl2 (interleukin 1 receptor-like 2)
